microRNA set: Scml2
Species: Mus musculus
Database: miEAA, TransmiR Transcription factors precursor

microRNAs (1):
mmu-mir-6236
